Organism: Homo sapiens
Source: TransmiR v3, ChIP-seq

Level 1: binding at a predicted promoter (304):
hsa-mir-125b-1, hsa-mir-3648-2, hsa-mir-6511a-2, hsa-mir-4425, hsa-mir-378i, hsa-mir-4442, hsa-mir-8089, hsa-mir-12127, hsa-mir-10522, hsa-mir-4710, hsa-mir-181d, hsa-mir-7973-2, hsa-mir-146b, hsa-mir-4740, hsa-mir-4760, hsa-mir-4446, hsa-mir-449b, hsa-mir-4538, hsa-mir-9-1, hsa-mir-10526, hsa-mir-938, hsa-mir-4712, hsa-mir-34a, hsa-mir-4716, hsa-mir-3928,
hsa-mir-4287, hsa-mir-5188, hsa-mir-3921, hsa-mir-4466, hsa-mir-197, hsa-mir-6129, hsa-mir-6724-3, hsa-mir-8071-1, hsa-mir-4322, hsa-mir-6080, hsa-mir-4746, hsa-mir-9-2, hsa-mir-596, hsa-mir-504, hsa-mir-1184-1, hsa-mir-1468, hsa-mir-5584, hsa-mir-142, hsa-mir-221, hsa-mir-3183, hsa-mir-4256, hsa-mir-3180-5, hsa-mir-4464, hsa-mir-3190, hsa-mir-6073,
hsa-mir-4674, hsa-mir-4492, hsa-mir-6090, hsa-mir-12122, hsa-mir-1470, hsa-mir-4476, hsa-mir-4507, hsa-mir-548z, hsa-mir-4505, hsa-mir-3913-1, hsa-mir-139, hsa-mir-7845, hsa-mir-6529, hsa-mir-6724-1, hsa-mir-3195, hsa-mir-4536-2, hsa-mir-3182, hsa-mir-8058, hsa-mir-3185, hsa-mir-4508, hsa-mir-548x, hsa-mir-137, hsa-mir-3913-2, hsa-mir-222, hsa-mir-5684,
hsa-mir-5702, hsa-mir-9903, hsa-mir-1184-3, hsa-mir-4279, hsa-mir-1199, hsa-mir-1184-2, hsa-mir-6724-4, hsa-mir-1207, hsa-mir-12129, hsa-mir-563, hsa-mir-3915, hsa-mir-5004, hsa-mir-7705, hsa-mir-4645, hsa-mir-2115, hsa-mir-1285-2, hsa-mir-6716, hsa-mir-3178, hsa-mir-3124, hsa-mir-4678, hsa-mir-548v, hsa-mir-12130, hsa-mir-4540, hsa-mir-10394, hsa-mir-5692b,
hsa-mir-12135, hsa-mir-11401, hsa-mir-1272, hsa-mir-3909, hsa-mir-1205, hsa-mir-3661, hsa-mir-1913, hsa-mir-4787, hsa-mir-4522, hsa-mir-548f-5, hsa-mir-4486, hsa-mir-6077, hsa-mir-7112, hsa-mir-449a, hsa-mir-5087, hsa-mir-3622a, hsa-mir-4767, hsa-mir-5700, hsa-mir-1302-10, hsa-mir-7850, hsa-mir-4514, hsa-mir-10396b, hsa-mir-3650, hsa-mir-1225, hsa-mir-4254,
hsa-mir-4638, hsa-mir-12133, hsa-mir-548f-3, hsa-mir-548ah, hsa-mir-548f-1, hsa-mir-3202-2, hsa-mir-4536-1, hsa-mir-5580, hsa-mir-125b-2, hsa-mir-3180-1, hsa-mir-9899, hsa-mir-6720, hsa-mir-5680, hsa-mir-2117, hsa-mir-6788, hsa-mir-9986, hsa-mir-1843, hsa-mir-10398, hsa-mir-4539, hsa-mir-6510, hsa-mir-6880, hsa-mir-3678, hsa-mir-1302-5, hsa-mir-6083, hsa-mir-5093,
hsa-mir-4450, hsa-mir-651, hsa-mir-212, hsa-mir-670, hsa-mir-935, hsa-mir-3143, hsa-mir-4465, hsa-mir-4309, hsa-mir-5693, hsa-mir-592, hsa-mir-4734, hsa-mir-3622b, hsa-mir-4736, hsa-mir-10399, hsa-mir-10397, hsa-mir-606, hsa-mir-3648-1, hsa-mir-4783, hsa-mir-4750, hsa-mir-10393, hsa-mir-4692, hsa-mir-605, hsa-mir-4796, hsa-mir-1234, hsa-mir-12124,
hsa-mir-642b, hsa-mir-126, hsa-mir-5704, hsa-mir-1282, hsa-mir-548o, hsa-mir-190a, hsa-mir-3714, hsa-mir-4537, hsa-mir-12114, hsa-mir-10395, hsa-mir-3180-4, hsa-mir-1302-9, hsa-mir-4763, hsa-mir-1915, hsa-mir-6131, hsa-mir-1538, hsa-mir-3132, hsa-mir-4280, hsa-mir-6089-1, hsa-mir-4697, hsa-mir-718, hsa-mir-4457, hsa-mir-371b, hsa-mir-26a-1, hsa-mir-12121,
hsa-mir-4298, hsa-mir-10525, hsa-mir-1206, hsa-mir-568, hsa-mir-4530, hsa-mir-4496, hsa-mir-1302-2, hsa-mir-4794, hsa-mir-328, hsa-mir-3649, hsa-mir-604, hsa-mir-3919, hsa-mir-10523, hsa-mir-4520-2, hsa-mir-9898, hsa-mir-10400, hsa-mir-3660, hsa-mir-6823, hsa-mir-7-2, hsa-mir-3159, hsa-mir-5692c-2, hsa-mir-5186, hsa-mir-219a-1, hsa-mir-4757, hsa-mir-320b-1,
hsa-mir-550a-1, hsa-mir-4278, hsa-mir-8067, hsa-mir-4304, hsa-mir-6883, hsa-mir-4267, hsa-mir-8076, hsa-mir-1469, hsa-mir-4660, hsa-mir-12132, hsa-mir-3943, hsa-mir-663a, hsa-mir-11399, hsa-mir-3188, hsa-mir-4754, hsa-mir-548ae-1, hsa-mir-320e, hsa-mir-661, hsa-mir-5571, hsa-mir-10401, hsa-mir-10396a, hsa-mir-1976, hsa-mir-7846, hsa-mir-12119, hsa-mir-11181,
hsa-mir-1302-3, hsa-mir-639, hsa-mir-6842, hsa-mir-4477b, hsa-mir-4737, hsa-mir-5002, hsa-mir-99a, hsa-mir-5703, hsa-mir-128-2, hsa-mir-5579, hsa-mir-12136, hsa-mir-6770-2, hsa-mir-548ak, hsa-mir-6859-2, hsa-mir-4477a, hsa-mir-3199-1, hsa-mir-6791, hsa-let-7b, hsa-mir-4683, hsa-mir-3180-2, hsa-mir-335, hsa-mir-12120, hsa-mir-7703, hsa-mir-629, hsa-mir-3664,
hsa-mir-10392, hsa-mir-1260b, hsa-mir-4251, hsa-mir-3908, hsa-mir-8485, hsa-mir-132, hsa-mir-12128, hsa-mir-7155, hsa-mir-9718, hsa-mir-9851, hsa-mir-449c, hsa-mir-708, hsa-mir-181c, hsa-mir-6757, hsa-mir-12115, hsa-mir-4665, hsa-let-7a-3, hsa-let-7c, hsa-mir-3180-3, hsa-mir-3927, hsa-mir-203b, hsa-mir-6724-2, hsa-mir-5696, hsa-mir-129-2, hsa-mir-2682,
hsa-mir-7855, hsa-mir-3196, hsa-mir-3665, hsa-mir-1179

Level 2: binding at a promoter supported by high-throughput data (910):
hsa-mir-6759, hsa-mir-5695, hsa-mir-590, hsa-mir-3926-1, hsa-mir-6829, hsa-mir-2909, hsa-mir-3181, hsa-mir-1289-1, hsa-mir-3175, hsa-mir-6851, hsa-mir-17, hsa-mir-6779, hsa-mir-454, hsa-mir-4664, hsa-mir-4771-2, hsa-mir-19a, hsa-mir-6742, hsa-mir-558, hsa-mir-574, hsa-mir-30c-2, hsa-mir-6865, hsa-mir-1294, hsa-mir-2355, hsa-mir-6818, hsa-mir-6840,
hsa-mir-548aa-2, hsa-mir-22, hsa-mir-6824, hsa-mir-4745, hsa-mir-3654, hsa-mir-6802, hsa-mir-3064, hsa-mir-30a, hsa-mir-6808, hsa-mir-4761, hsa-mir-6862-2, hsa-mir-3611, hsa-mir-548av, hsa-mir-4724, hsa-mir-548b, hsa-mir-3184, hsa-mir-3618, hsa-mir-5697, hsa-mir-5047, hsa-mir-181b-1, hsa-mir-1204, hsa-mir-342, hsa-mir-5586, hsa-mir-6810, hsa-mir-33b,
hsa-mir-6747, hsa-mir-3174, hsa-mir-635, hsa-mir-4800, hsa-mir-613, hsa-mir-1302-11, hsa-mir-5699, hsa-mir-6860, hsa-mir-4999, hsa-mir-4775, hsa-mir-6890, hsa-mir-4701, hsa-mir-3158-1, hsa-mir-659, hsa-mir-7150, hsa-mir-7976, hsa-mir-1229, hsa-mir-940, hsa-mir-26a-2, hsa-mir-1270, hsa-mir-607, hsa-mir-6876, hsa-mir-6857, hsa-mir-3199-2, hsa-mir-4435-1,
hsa-mir-3179-4, hsa-mir-1249, hsa-mir-766, hsa-mir-1302-4, hsa-mir-4474, hsa-mir-6763, hsa-mir-378a, hsa-mir-6749, hsa-mir-6769a, hsa-mir-1231, hsa-mir-4292, hsa-mir-8081, hsa-mir-4519, hsa-mir-7704, hsa-mir-6748, hsa-mir-301a, hsa-mir-149, hsa-mir-6889, hsa-mir-3115, hsa-mir-7854, hsa-mir-1226, hsa-mir-4296, hsa-mir-3944, hsa-mir-6836, hsa-mir-6084,
hsa-mir-199b, hsa-mir-6781, hsa-mir-942, hsa-mir-578, hsa-mir-4673, hsa-mir-548an, hsa-mir-711, hsa-mir-5092, hsa-mir-6820, hsa-mir-4747, hsa-mir-3691, hsa-mir-6506, hsa-mir-6735, hsa-mir-6881, hsa-mir-6075, hsa-mir-4512, hsa-mir-6827, hsa-mir-582, hsa-mir-6806, hsa-mir-6730, hsa-mir-3153, hsa-mir-3127, hsa-mir-6859-3, hsa-mir-5193, hsa-mir-628,
hsa-mir-4779, hsa-mir-6769b, hsa-mir-6819, hsa-mir-5585, hsa-mir-424, hsa-mir-548au, hsa-mir-6798, hsa-mir-3935, hsa-mir-566, hsa-mir-32, hsa-mir-638, hsa-mir-455, hsa-mir-3680-1, hsa-mir-6790, hsa-mir-1273f, hsa-mir-4795, hsa-mir-1262, hsa-mir-3651, hsa-mir-3155a, hsa-mir-6124, hsa-mir-4748, hsa-mir-24-1, hsa-mir-6835, hsa-mir-425, hsa-mir-5587,
hsa-mir-6849, hsa-mir-3200, hsa-mir-4518, hsa-mir-5095, hsa-mir-6862-1, hsa-mir-4727, hsa-mir-2277, hsa-mir-378g, hsa-mir-548ag-2, hsa-mir-29b-1, hsa-mir-922, hsa-mir-4467, hsa-mir-3912, hsa-mir-4438, hsa-mir-3614, hsa-mir-620, hsa-mir-3655, hsa-mir-182, hsa-mir-6746, hsa-mir-627, hsa-mir-6830, hsa-mir-601, hsa-mir-6837, hsa-mir-155, hsa-mir-1284,
hsa-mir-4658, hsa-mir-6833, hsa-mir-4499, hsa-mir-567, hsa-mir-3125, hsa-mir-6795, hsa-mir-200a, hsa-mir-584, hsa-mir-6741, hsa-mir-4722, hsa-mir-4706, hsa-mir-15b, hsa-mir-4642, hsa-mir-4803, hsa-mir-6777, hsa-mir-1233-1, hsa-mir-8066, hsa-mir-650, hsa-mir-6884, hsa-mir-3134, hsa-mir-4469, hsa-mir-103a-1, hsa-mir-548a-3, hsa-mir-762, hsa-mir-3171,
hsa-mir-4744, hsa-mir-5187, hsa-mir-1266, hsa-mir-3646, hsa-mir-4714, hsa-mir-941-1, hsa-mir-2861, hsa-mir-3160-1, hsa-mir-3135a, hsa-mir-2276, hsa-mir-34c, hsa-mir-3194, hsa-mir-5089, hsa-mir-3142, hsa-mir-4769, hsa-mir-6868, hsa-mir-660, hsa-mir-200c, hsa-mir-6770-3, hsa-mir-204, hsa-mir-497, hsa-mir-6782, hsa-mir-4782, hsa-mir-6755, hsa-mir-6726,
hsa-mir-4751, hsa-mir-3120, hsa-mir-6800, hsa-mir-183, hsa-mir-502, hsa-mir-5787, hsa-mir-581, hsa-mir-181a-1, hsa-mir-101-1, hsa-mir-4520-1, hsa-mir-1243, hsa-mir-6754, hsa-mir-6768, hsa-mir-5191, hsa-mir-644a, hsa-mir-8072, hsa-mir-3116-1, hsa-mir-6877, hsa-mir-646, hsa-mir-4459, hsa-mir-7848, hsa-mir-193b, hsa-mir-6125, hsa-mir-5091, hsa-mir-1227,
hsa-mir-191, hsa-mir-6070, hsa-mir-23b, hsa-mir-1273d, hsa-mir-6814, hsa-mir-1910, hsa-mir-4326, hsa-mir-503, hsa-mir-1909, hsa-mir-27b, hsa-mir-5003, hsa-mir-744, hsa-mir-140, hsa-mir-6858, hsa-mir-612, hsa-mir-6738, hsa-mir-6848, hsa-mir-4653, hsa-mir-6772, hsa-mir-6878, hsa-mir-652, hsa-mir-6767, hsa-mir-591, hsa-mir-138-1, hsa-mir-4728,
hsa-mir-3177, hsa-mir-575, hsa-mir-4452, hsa-mir-637, hsa-mir-3677, hsa-mir-2467, hsa-mir-941-2, hsa-mir-4436b-1, hsa-mir-484, hsa-mir-556, hsa-mir-4651, hsa-mir-887, hsa-mir-423, hsa-mir-5581, hsa-mir-8077, hsa-mir-3165, hsa-mir-4733, hsa-mir-6804, hsa-mir-7113, hsa-mir-632, hsa-mir-4758, hsa-mir-4698, hsa-mir-1305, hsa-mir-589, hsa-mir-296,
hsa-mir-93, hsa-mir-5090, hsa-mir-4663, hsa-mir-181a-2, hsa-mir-6838, hsa-mir-548j, hsa-mir-4644, hsa-mir-4676, hsa-mir-152, hsa-mir-4307, hsa-mir-1267, hsa-mir-6752, hsa-mir-1286, hsa-mir-216b, hsa-mir-3922, hsa-mir-4306, hsa-mir-6871, hsa-mir-501, hsa-mir-1233-2, hsa-mir-128-1, hsa-mir-548c, hsa-mir-3152, hsa-mir-6750, hsa-mir-4742, hsa-mir-8085,
hsa-mir-3662, hsa-mir-1236, hsa-mir-6729, hsa-mir-4804, hsa-mir-4308, hsa-mir-614, hsa-mir-561, hsa-mir-5096, hsa-mir-548bb, hsa-mir-6736, hsa-mir-3140, hsa-mir-450a-2, hsa-mir-28, hsa-mir-6864, hsa-mir-1278, hsa-mir-7847, hsa-mir-640, hsa-mir-3936, hsa-mir-30e, hsa-mir-4699, hsa-mir-214, hsa-mir-548ac, hsa-mir-760, hsa-mir-4523, hsa-mir-8064,
hsa-mir-6879, hsa-mir-4517, hsa-mir-4781, hsa-mir-4451, hsa-mir-4634, hsa-mir-5583-2, hsa-mir-101-2, hsa-mir-450b, hsa-mir-4504, hsa-mir-4793, hsa-mir-623, hsa-mir-5194, hsa-mir-3666, hsa-mir-765, hsa-mir-196b, hsa-mir-6508, hsa-mir-624, hsa-mir-4684, hsa-mir-19b-1, hsa-mir-1287, hsa-mir-4695, hsa-mir-4785, hsa-mir-16-1, hsa-mir-6753, hsa-mir-6784,
hsa-mir-6780b, hsa-let-7i, hsa-mir-6812, hsa-mir-4534, hsa-mir-450a-1, hsa-mir-6740, hsa-mir-4529, hsa-mir-6853, hsa-mir-6885, hsa-mir-3157, hsa-mir-4515, hsa-mir-6839, hsa-mir-4707, hsa-mir-7161, hsa-mir-676, hsa-mir-4654, hsa-mir-6516, hsa-mir-658, hsa-mir-181b-2, hsa-mir-7974, hsa-mir-3170, hsa-mir-3621, hsa-mir-6866, hsa-mir-6770-1, hsa-mir-4479,
hsa-mir-7114, hsa-mir-4258, hsa-mir-96, hsa-mir-7107, hsa-mir-4720, hsa-mir-6739, hsa-mir-8063, hsa-mir-4765, hsa-mir-1914, hsa-mir-3138, hsa-mir-3657, hsa-mir-548at, hsa-mir-6826, hsa-mir-3616, hsa-mir-15a, hsa-mir-6771, hsa-mir-6813, hsa-mir-3176, hsa-mir-921, hsa-mir-6815, hsa-mir-5088, hsa-mir-6805, hsa-mir-92b, hsa-mir-1288, hsa-mir-20a,
hsa-mir-548ao, hsa-mir-4802, hsa-mir-7110, hsa-mir-3198-1, hsa-mir-378j, hsa-mir-1273c, hsa-mir-3137, hsa-mir-4506, hsa-mir-4533, hsa-mir-569, hsa-mir-6509, hsa-mir-6743, hsa-mir-6789, hsa-mir-1271, hsa-mir-548al, hsa-mir-3146, hsa-mir-99b, hsa-mir-103a-2, hsa-mir-4503, hsa-mir-6511b-2, hsa-mir-3179-1, hsa-mir-18a, hsa-mir-6787, hsa-mir-4640, hsa-mir-3667,
hsa-mir-1268b, hsa-mir-8075, hsa-mir-3679, hsa-mir-6756, hsa-mir-330, hsa-mir-500b, hsa-mir-1293, hsa-mir-196a-1, hsa-mir-6793, hsa-mir-6773, hsa-mir-4525, hsa-mir-4726, hsa-mir-630, hsa-let-7g, hsa-mir-6792, hsa-mir-6854, hsa-mir-4786, hsa-let-7f-2, hsa-mir-615, hsa-mir-1183, hsa-mir-4743, hsa-mir-873, hsa-mir-4500, hsa-mir-6758, hsa-mir-10a,
hsa-mir-3154, hsa-mir-6894, hsa-mir-210, hsa-mir-3940, hsa-mir-320a, hsa-mir-4636, hsa-mir-6132, hsa-mir-30d, hsa-mir-33a, hsa-mir-1292, hsa-mir-9-3, hsa-mir-4439, hsa-mir-671, hsa-mir-4524a, hsa-mir-3613, hsa-mir-4257, hsa-mir-3671, hsa-mir-1200, hsa-mir-2278, hsa-mir-100, hsa-mir-3128, hsa-mir-555, hsa-mir-4449, hsa-mir-937, hsa-mir-4480,
hsa-mir-6822, hsa-mir-939, hsa-mir-365a, hsa-mir-609, hsa-mir-6514, hsa-mir-1182, hsa-mir-135b, hsa-mir-6511b-1, hsa-mir-7106, hsa-mir-6834, hsa-mir-3117, hsa-mir-586, hsa-mir-4753, hsa-mir-1539, hsa-mir-4648, hsa-mir-6731, hsa-mir-4766, hsa-mir-877, hsa-mir-6732, hsa-mir-4731, hsa-mir-2110, hsa-mir-3619, hsa-mir-761, hsa-mir-378e, hsa-mir-6801,
hsa-mir-3173, hsa-mir-1244-1, hsa-mir-4681, hsa-mir-29c, hsa-mir-4725, hsa-mir-6882, hsa-mir-3126, hsa-mir-4715, hsa-mir-4777, hsa-mir-3164, hsa-mir-1825, hsa-mir-320b-2, hsa-mir-345, hsa-mir-4637, hsa-mir-647, hsa-mir-6817, hsa-mir-3942, hsa-mir-1238, hsa-mir-4639, hsa-mir-7108, hsa-mir-3136, hsa-mir-4721, hsa-mir-4677, hsa-mir-616, hsa-mir-16-2,
hsa-let-7a-2, hsa-mir-6875, hsa-mir-3607, hsa-mir-548o-2, hsa-mir-3684, hsa-mir-5094, hsa-mir-1281, hsa-mir-6852, hsa-mir-4784, hsa-mir-4315-2, hsa-mir-564, hsa-mir-3202-1, hsa-mir-21, hsa-mir-125a, hsa-mir-611, hsa-mir-499a, hsa-mir-7-1, hsa-mir-6786, hsa-mir-6079, hsa-mir-1322, hsa-mir-4799, hsa-mir-6803, hsa-mir-548d-1, hsa-mir-6846, hsa-mir-548l,
hsa-mir-4685, hsa-mir-3916, hsa-mir-5688, hsa-mir-6886, hsa-mir-1181, hsa-mir-6762, hsa-mir-4461, hsa-mir-6843, hsa-mir-634, hsa-mir-626, hsa-mir-4473, hsa-mir-4329, hsa-mir-146a, hsa-mir-579, hsa-mir-3680-2, hsa-mir-7844, hsa-mir-941-3, hsa-mir-6799, hsa-mir-548ax, hsa-mir-365b, hsa-mir-5009, hsa-mir-6734, hsa-mir-4680, hsa-mir-185, hsa-mir-92a-1,
hsa-mir-6869, hsa-mir-6811, hsa-mir-7706, hsa-mir-4691, hsa-mir-5690, hsa-let-7d, hsa-mir-621, hsa-mir-4427, hsa-mir-5010, hsa-mir-3161, hsa-mir-4687, hsa-mir-597, hsa-mir-30b, hsa-mir-3653, hsa-mir-1908, hsa-mir-6733, hsa-mir-7109, hsa-mir-532, hsa-mir-1291, hsa-mir-6505, hsa-mir-378d-2, hsa-mir-98, hsa-mir-4435-2, hsa-mir-6727, hsa-mir-6719,
hsa-mir-1255b-2, hsa-mir-876, hsa-mir-548aw, hsa-mir-617, hsa-mir-326, hsa-mir-4738, hsa-mir-6891, hsa-mir-4713, hsa-mir-4498, hsa-mir-7851, hsa-mir-577, hsa-mir-6831, hsa-mir-2116, hsa-mir-4632, hsa-mir-27a, hsa-mir-554, hsa-mir-4657, hsa-mir-491, hsa-mir-5588, hsa-mir-130a, hsa-mir-548ar, hsa-mir-4295, hsa-mir-7978, hsa-mir-562, hsa-mir-4489,
hsa-mir-4317, hsa-mir-551b, hsa-mir-1304, hsa-mir-6778, hsa-mir-130b, hsa-mir-1285-1, hsa-mir-6133, hsa-mir-924, hsa-mir-3163, hsa-mir-551a, hsa-mir-1276, hsa-mir-4441, hsa-mir-8086, hsa-mir-6856, hsa-mir-25, hsa-mir-4797, hsa-mir-1203, hsa-mir-559, hsa-mir-8057, hsa-mir-1303, hsa-mir-7641-2, hsa-mir-1237, hsa-mir-1254-1, hsa-mir-1277, hsa-mir-3692,
hsa-mir-4700, hsa-mir-339, hsa-mir-3122, hsa-mir-943, hsa-mir-4768, hsa-mir-5000, hsa-mir-30c-1, hsa-mir-5572, hsa-mir-548s, hsa-mir-6780a, hsa-mir-4641, hsa-mir-3162, hsa-mir-361, hsa-mir-6745, hsa-mir-1273g, hsa-mir-4659a, hsa-mir-548as, hsa-mir-6850, hsa-mir-3121, hsa-mir-4422, hsa-mir-195, hsa-mir-218-1, hsa-mir-3620, hsa-mir-1307, hsa-mir-4690,
hsa-mir-4730, hsa-mir-548u, hsa-mir-580, hsa-mir-636, hsa-mir-548n, hsa-mir-7111, hsa-mir-151a, hsa-mir-6717, hsa-mir-548t, hsa-mir-625, hsa-mir-429, hsa-mir-548am, hsa-mir-4635, hsa-mir-6764, hsa-mir-4762, hsa-mir-4470, hsa-mir-6816, hsa-mir-1178, hsa-mir-148a, hsa-mir-648, hsa-mir-1290, hsa-mir-3130-2, hsa-mir-6511a-1, hsa-mir-3978, hsa-mir-6512,
hsa-mir-4755, hsa-mir-5192, hsa-mir-8082, hsa-mir-4285, hsa-mir-548aq, hsa-mir-4320, hsa-mir-6776, hsa-mir-8073, hsa-mir-1224, hsa-mir-3197, hsa-mir-6797, hsa-mir-107, hsa-mir-4511, hsa-mir-4764, hsa-mir-1343, hsa-mir-6844, hsa-mir-1252, hsa-mir-3609, hsa-mir-148b, hsa-mir-6796, hsa-mir-3605, hsa-mir-34b, hsa-mir-193a, hsa-mir-6165, hsa-mir-4655,
hsa-mir-10b, hsa-mir-31, hsa-mir-1255a, hsa-mir-29b-2, hsa-mir-603, hsa-mir-4293, hsa-mir-553, hsa-mir-3652, hsa-mir-4688, hsa-mir-4668, hsa-mir-7156, hsa-mir-6888, hsa-mir-4482, hsa-mir-7856, hsa-mir-593, hsa-mir-4667, hsa-mir-29a, hsa-mir-3191, hsa-mir-3192, hsa-mir-548h-3, hsa-mir-8055, hsa-mir-203a, hsa-mir-488, hsa-mir-301b, hsa-mir-933,
hsa-mir-664b, hsa-mir-769, hsa-mir-643, hsa-mir-1228, hsa-mir-1537, hsa-mir-4458, hsa-mir-6728, hsa-mir-3198-2, hsa-mir-3975, hsa-mir-641, hsa-mir-147b, hsa-mir-4671, hsa-mir-6504, hsa-mir-542, hsa-mir-1248, hsa-mir-6737, hsa-mir-4420, hsa-mir-6845, hsa-mir-505, hsa-mir-548e, hsa-mir-550a-2, hsa-mir-5682, hsa-mir-3939, hsa-mir-4672, hsa-mir-3615,
hsa-mir-6832, hsa-mir-4260, hsa-mir-544b, hsa-mir-571, hsa-mir-500a, hsa-mir-141, hsa-mir-6874, hsa-mir-550a-3, hsa-let-7e, hsa-mir-6785, hsa-mir-6859-1, hsa-mir-4709, hsa-mir-3656, hsa-mir-6783, hsa-mir-576, hsa-mir-6515, hsa-mir-1273a, hsa-mir-619, hsa-mir-4444-1, hsa-mir-340, hsa-mir-23a, hsa-mir-664a, hsa-mir-4669, hsa-mir-3150a, hsa-mir-6887,
hsa-mir-548k, hsa-mir-6895, hsa-mir-4440, hsa-mir-6501, hsa-mir-200b, hsa-mir-6721, hsa-mir-1296, hsa-mir-3941, hsa-mir-6855, hsa-mir-3960, hsa-mir-4434, hsa-mir-26b, hsa-mir-199a-2, hsa-mir-6892, hsa-mir-3688-2, hsa-mir-6873, hsa-mir-4633, hsa-mir-6774, hsa-mir-198, hsa-mir-4749, hsa-mir-5689, hsa-mir-3139, hsa-mir-486-1, hsa-mir-6893, hsa-mir-6766,
hsa-mir-6775, hsa-let-7f-1, hsa-mir-941-4, hsa-mir-6870, hsa-mir-6761, hsa-mir-6722, hsa-mir-4315-1, hsa-mir-196a-2, hsa-mir-298, hsa-mir-6502, hsa-mir-5001, hsa-mir-1306, hsa-mir-3610, hsa-mir-5687, hsa-mir-4723, hsa-mir-188, hsa-mir-6825, hsa-mir-4263, hsa-mir-583, hsa-mir-6861, hsa-mir-885, hsa-mir-4424, hsa-mir-618, hsa-mir-4666a, hsa-mir-6821,
hsa-mir-324, hsa-mir-3193, hsa-mir-600, hsa-mir-4323, hsa-mir-4448, hsa-mir-4741, hsa-mir-186, hsa-mir-6807, hsa-mir-3133, hsa-mir-4647, hsa-mir-5006, hsa-mir-598, hsa-mir-5582, hsa-mir-4485, hsa-mir-4774, hsa-mir-941-5, hsa-mir-3658, hsa-mir-106b, hsa-let-7a-1, hsa-mir-588, hsa-mir-3917, hsa-mir-4646, hsa-mir-1301, hsa-mir-24-2, hsa-mir-6751,
hsa-mir-4453, hsa-mir-3973, hsa-mir-6081, hsa-mir-1256, hsa-mir-362, hsa-mir-95, hsa-mir-5706, hsa-mir-6513, hsa-mir-1180, hsa-mir-6847

Transcription factor: BRD2 (bromodomain containing 2)
